positive regulation of L-glutamate import across plasma membrane
Bos taurus, Gene Ontology annotations

Any process that activates or increases the frequency, rate or extent of L-glutamate import into a cell.

Identifier: GO:0002038
Synonyms: up regulation of L-glutamate import; up-regulation of L-glutamate import; up-regulation of L-glutamate transport; upregulation of L-glutamate import
Parent terms: is a regulation of L-glutamate import across plasma membrane; is a positive regulation of organic acid transport; is a positive regulation of transmembrane transport; is a positive regulation of amino acid transport
Regulates: positively regulates L-glutamate import across plasma membrane
Aspect: biological process
Evidence codes: IEA electronic annotation

Genes annotated directly (1):
- ARL6IP1 (ADP ribosylation factor like GTPase 6 interacting protein 1): involved in, IEA
